L-aspartate biosynthetic process
Danio rerio, Gene Ontology annotations

The chemical reactions and pathways resulting in the formation of aspartate, the anion derived from aspartic acid, 2-aminobutanedioic acid.

Identifier: GO:0006532
Synonyms: aspartate anabolism; aspartate biosynthesis; aspartate formation; aspartate synthesis
Parent terms: is a aspartate metabolic process; is a aspartate family amino acid biosynthetic process; is a dicarboxylic acid biosynthetic process
Aspect: biological process
Evidence codes: IBA biological aspect of ancestor

Genes annotated directly (1):
- got1l1 (glutamic-oxaloacetic transaminase 1 like 1): involved in, IBA
